Organism: Homo sapiens
Source: Harmonizome dataset Reactome Pathways 2024
Set type: pathway
Association: protein-pathway associations from curated pathways
Measurement: association by literature curation

Genes (27):
MRC1, PGK1, RPS27A, CTSG, SFPQ, KPNA1, DUSP16, CORO1A, GSK3A, MAPK3, TRIM27, ENO1, HGS, TLR2, UBA52, MAPK1, KPNB1, VPS33B, RAB7A, RAB5A, ATP6V1H, LTF, UBB, RNF213, B2M,
NOS2, UBC

Gene set: Infection with Mycobacterium tuberculosis
Link: https://reactome.org/PathwayBrowser/#/R-HSA-9635486
